Set: BL265 (MCM7)
Species: Homo sapiens
Database: Harmonizome dataset NURSA Protein Complexes
Set type: protein complex
Association: protein-protein complex associations by identification of protein in complex recovered using IP-MS
Measurement: protein complex by immuno-precipitation followed by mass spectrometry

Genes (105):
- ACTB (actin beta)
- ACTL6A (actin like 6A)
- AKAP8 (A-kinase anchoring protein 8)
- AMBRA1 (autophagy and beclin 1 regulator 1)
- ASH2L (ASH2 like, histone lysine methyltransferase complex subunit)
- BMI1 (BMI1 proto-oncogene, polycomb ring finger)
- C4B (complement C4B (Chido/Rodgers blood group))
- CARD14 (caspase recruitment domain family member 14)
- CCAR1 (cell division cycle and apoptosis regulator 1)
- CCAR2 (cell cycle and apoptosis regulator 2)
- CCT8 (chaperonin containing TCP1 subunit 8)
- CDC5L (cell division cycle 5 like)
- DCD (dermcidin)
- DDX21 (DExD-box helicase 21)
- DDX39A (DExD-box helicase 39A)
- DDX3X (DEAD-box helicase 3 X-linked)
- DDX5 (DEAD-box helicase 5)
- DKC1 (dyskerin pseudouridine synthase 1)
- EBNA1BP2 (EBNA1 binding protein 2)
- EEF1A1 (eukaryotic translation elongation factor 1 alpha 1)
- EEF1A2 (eukaryotic translation elongation factor 1 alpha 2)
- EFTUD2 (elongation factor Tu GTP binding domain containing 2)
- EIF2B4 (eukaryotic translation initiation factor 2B subunit delta)
- ELAVL1 (ELAV like RNA binding protein 1)
- EPS8L3 (EPS8 signaling adaptor L3)
- FHL3 (four and a half LIM domains 3)
- GGA3 (golgi associated, gamma adaptin ear containing, ARF binding protein 3)
- GTF2I (general transcription factor IIi)
- H1-1 (H1.1 linker histone, cluster member)
- HCFC1 (host cell factor C1)
- HDAC1 (histone deacetylase 1)
- HIBADH (3-hydroxyisobutyrate dehydrogenase)
- HNRNPK (heterogeneous nuclear ribonucleoprotein K)
- HNRNPM (heterogeneous nuclear ribonucleoprotein M)
- HNRNPU (heterogeneous nuclear ribonucleoprotein U)
- HSP90AB1 (heat shock protein 90 alpha family class B member 1)
- HSPA1B (heat shock protein family A (Hsp70) member 1B)
- HSPA1L (heat shock protein family A (Hsp70) member 1 like)
- HSPA5 (heat shock protein family A (Hsp70) member 5)
- HSPA6 (heat shock protein family A (Hsp70) member 6)
- HSPA8 (heat shock protein family A (Hsp70) member 8)
- HSPB1 (heat shock protein family B (small) member 1)
- IGFBP3 (insulin like growth factor binding protein 3)
- KHDRBS1 (KH RNA binding domain containing, signal transduction associated 1)
- LMNA (lamin A/C)
- LYRM2 (LYR motif containing 2)
- MATR3 (matrin 3)
- MCM2 (minichromosome maintenance complex component 2)
- MCM3 (minichromosome maintenance complex component 3)
- MCM4 (minichromosome maintenance complex component 4)
- MCM5 (minichromosome maintenance complex component 5)
- MCM6 (minichromosome maintenance complex component 6)
- MCM7 (minichromosome maintenance complex component 7)
- MCMBP (minichromosome maintenance complex binding protein)
- MSH2 (mutS homolog 2)
- MSH6 (mutS homolog 6)
- NACC1 (nucleus accumbens associated 1)
- NMNAT1 (nicotinamide nucleotide adenylyltransferase 1)
- NOLC1 (nucleolar and coiled-body phosphoprotein 1)
- NOP56 (NOP56 ribonucleoprotein)
- OBI1 (ORC ubiquitin ligase 1)
- PABPC1 (poly(A) binding protein cytoplasmic 1)
- PARP1 (poly(ADP-ribose) polymerase 1)
- PAXIP1 (PAX interacting protein 1)
- PCBP1 (poly(rC) binding protein 1)
- PCBP2 (poly(rC) binding protein 2)
- PFKP (phosphofructokinase, platelet)
- POLR1B (RNA polymerase I subunit B)
- POLR1C (RNA polymerase I and III subunit C)
- POLR1E (RNA polymerase I subunit E)
- PRDX2 (peroxiredoxin 2)
- PRPF19 (pre-mRNA processing factor 19)
- PRPF31 (pre-mRNA processing factor 31)
- PTBP1 (polypyrimidine tract binding protein 1)
- QKI (QKI, KH domain containing RNA binding)
- RAVER1 (ribonucleoprotein, PTB binding 1)
- RBBP5 (RB binding protein 5, histone lysine methyltransferase complex subunit)
- RBM14 (RNA binding motif protein 14)
- RBM39 (RNA binding motif protein 39)
- RBM7 (RNA binding motif protein 7)
- RCN1 (reticulocalbin 1)
- RFC2 (replication factor C subunit 2)
- RFC3 (replication factor C subunit 3)
- RFC4 (replication factor C subunit 4)
- RFC5 (replication factor C subunit 5)
- RPL10A (ribosomal protein L10a)
- RPLP0 (ribosomal protein lateral stalk subunit P0)
- RPS8 (ribosomal protein S8)
- RUVBL2 (RuvB like AAA ATPase 2)
- SART1 (spliceosome associated factor 1, recruiter of U4/U6.U5 tri-snRNP)
- SKA1 (spindle and kinetochore associated complex subunit 1)
- SNRNP40 (small nuclear ribonucleoprotein U5 subunit 40)
- SSRP1 (structure specific recognition protein 1)
- TONSL (tonsoku like, DNA repair protein)
- TOP1MT (DNA topoisomerase I mitochondrial)
- TOP2A (DNA topoisomerase II alpha)
- TRIP13 (thyroid hormone receptor interactor 13)
- TUBA3E (tubulin alpha 3e)
- TUBB (tubulin beta class I)
- TUBB4B (tubulin beta 4B class IVb)
- U2AF1 (U2 small nuclear RNA auxiliary factor 1)
- WAC (WW domain containing adaptor with coiled-coil)
- WRNIP1 (WRN helicase interacting protein 1)
- XRCC1 (X-ray repair cross complementing 1)
- XRCC6 (X-ray repair cross complementing 6)
